Relations of Homo sapiens THBS1 in MSigDB transcription factor motif sets, through Pathway Commons

THBS1 has its expression controlled by CEBPA; IRF1; IRF8; JUN; NFE2L1; NKX2-1; SRF; STAT1; STAT2.